GO term: regulation of locomotor rhythm
Species: Gallus gallus
Database: Gene Ontology annotations
Description: Any process that modulates the frequency, rate or extent of locomotor rhythm.
Identifier: GO:1904059
Parent terms: is a regulation of circadian rhythm; is a regulation of behavior
Regulates: regulates locomotor rhythm
Aspect: biological process
Evidence codes: IEA electronic annotation

Genes annotated directly (1):
- MTOR (mechanistic target of rapamycin): involved in, IEA
